Relations of Homo sapiens PSTPIP1 in MSigDB transcription factor motif sets, through Pathway Commons

PSTPIP1 has its expression controlled by ETS2; FOXO4; JUN; MYOD1; MYOG; NKX2-1; RREB1; TCF3.